Organism: Homo sapiens
Source: Probes & Drugs

Targets (4):
- ADORA3 (adenosine A3 receptor): biochemical pActivity 5.1
- KDR (kinase insert domain receptor): biochemical pActivity 4.82
- PDE4A (phosphodiesterase 4A): biochemical pActivity 4.71
- SLC6A2 (solute carrier family 6 member 2): biochemical pActivity 5.27

Compound: CHLORAZANIL
